DSCR9 (Homo sapiens): relations recorded in curated interaction databases

DSCR9 interacts with ACTB (IntAct) [PMID 35914814]; ACTN4 (IntAct) [PMID 35914814]; ACTR3B (IntAct) [PMID 35914814]; ADAMTS8 (IntAct) [PMID 35914814]; ADGRB3 (IntAct) [PMID 35914814]; AKAP8L (IntAct) [PMID 35914814]; ALDOA (IntAct) [PMID 35914814]; APP (BioGRID) [PMID 21832049]; ASB3 (IntAct) [PMID 35914814]; ASH1L (IntAct) [PMID 35914814]; ATXN10 (IntAct) [PMID 35914814]; BEX3 (IntAct) [PMID 35914814]; BFSP1 (IntAct) [PMID 35914814]; BICD2 (IntAct) [PMID 35914814]; BTBD1 (IntAct) [PMID 35914814]; CCDC6 (IntAct) [PMID 35914814]; CD74 (IntAct) [PMID 35914814]; CELSR3 (IntAct) [PMID 35914814]; CERCAM (IntAct) [PMID 35914814]; CIAO3 (IntAct) [PMID 35914814]; CLTC (IntAct) [PMID 35914814]; CLU (IntAct) [PMID 35914814]; CNKSR1 (IntAct) [PMID 35914814]; CNOT2 (IntAct) [PMID 35914814]; COPB1 (IntAct) [PMID 35914814].
DSCR9 interacts with COPS4 (IntAct) [PMID 35914814]; CREBZF (IntAct) [PMID 35914814]; CTSB (IntAct) [PMID 35914814]; CXXC5 (IntAct) [PMID 35914814]; DARS1 (IntAct) [PMID 35914814]; DCAF6 (IntAct) [PMID 35914814]; DDX3X (IntAct) [PMID 35914814]; DIS3L (IntAct) [PMID 35914814]; DNAJA1 (IntAct) [PMID 35914814]; DPYSL2 (IntAct) [PMID 35914814]; DST (IntAct) [PMID 35914814]; DYNC1H1 (IntAct) [PMID 35914814]; EFEMP1 (IntAct) [PMID 35914814]; EXTL3 (IntAct) [PMID 35914814]; EYA3 (IntAct) [PMID 35914814]; FAN1 (IntAct) [PMID 35914814]; FBH1 (IntAct) [PMID 35914814]; FBXL16 (IntAct) [PMID 35914814]; FBXO11 (IntAct) [PMID 35914814]; FN1 (IntAct) [PMID 35914814]; FN3K (IntAct) [PMID 35914814]; FUZ (IntAct) [PMID 35914814]; GAR1 (IntAct) [PMID 35914814]; GIT1 (IntAct) [PMID 35914814]; GNPTAB (IntAct) [PMID 35914814].
DSCR9 interacts with GPRASP2 (IntAct) [PMID 35914814]; GUCY1B1 (IntAct) [PMID 35914814]; HDAC6 (IntAct) [PMID 35914814]; HNRNPK (IntAct) [PMID 35914814]; HPF1 (IntAct) [PMID 35914814]; HPS4 (IntAct) [PMID 35914814]; IFT122 (IntAct) [PMID 35914814]; IMMT (IntAct) [PMID 35914814]; ITCH (IntAct) [PMID 35914814]; JAKMIP1 (IntAct) [PMID 35914814]; KALRN (IntAct) [PMID 35914814]; KDM5A (IntAct) [PMID 35914814]; KIF1A (IntAct) [PMID 35914814]; KIF3A (IntAct) [PMID 35914814]; KLHL7 (IntAct) [PMID 35914814]; LMO7 (IntAct) [PMID 35914814]; LONRF1 (IntAct) [PMID 35914814]; LRP4 (IntAct) [PMID 35914814]; MACF1 (IntAct) [PMID 35914814]; MCRS1 (IntAct) [PMID 35914814]; METTL8 (IntAct) [PMID 35914814]; MIPOL1 (IntAct) [PMID 35914814]; MORF4L1 (IntAct) [PMID 35914814]; MTMR3 (IntAct) [PMID 35914814]; MTUS2 (IntAct) [PMID 35914814].
DSCR9 interacts with MYCBP2 (IntAct) [PMID 35914814]; NAGK (IntAct) [PMID 35914814]; NARS1 (IntAct) [PMID 35914814]; NBEA (IntAct) [PMID 35914814]; NCBP1 (IntAct) [PMID 35914814]; NDUFA10 (IntAct) [PMID 35914814]; NDUFB7 (IntAct) [PMID 35914814]; NEUROD6 (IntAct) [PMID 35914814]; NFE2L3 (IntAct) [PMID 35914814]; NIPBL (IntAct) [PMID 35914814]; NR4A2 (IntAct) [PMID 35914814]; OLR1 (IntAct) [PMID 35914814]; P4HTM (IntAct) [PMID 35914814]; PAK1 (IntAct) [PMID 35914814]; PAK2 (IntAct) [PMID 35914814]; PBXIP1 (IntAct) [PMID 35914814]; PCCB (IntAct) [PMID 35914814]; PDCD7 (IntAct) [PMID 35914814]; PDE4DIP (IntAct) [PMID 35914814]; PICK1 (IntAct) [PMID 35914814]; PIK3R4 (IntAct) [PMID 35914814]; PLEKHB1 (IntAct) [PMID 35914814]; PLXNB3 (IntAct) [PMID 35914814]; PPP4R1 (IntAct) [PMID 35914814]; PRKAR1A (IntAct) [PMID 35914814].
DSCR9 interacts with PSMC1 (IntAct) [PMID 35914814]; PSMD2 (IntAct) [PMID 35914814]; QRICH1 (IntAct) [PMID 35914814]; RAP1GAP (IntAct) [PMID 35914814]; RNF10 (IntAct) [PMID 35914814]; RSBN1L (IntAct) [PMID 35914814]; SBNO1 (IntAct) [PMID 35914814]; SEC23IP (IntAct) [PMID 35914814]; SESN3 (IntAct) [PMID 35914814]; SGSM2 (IntAct) [PMID 35914814]; SMPD3 (IntAct) [PMID 35914814]; SMURF2 (IntAct) [PMID 35914814]; SNX5 (IntAct) [PMID 35914814]; SPARCL1 (IntAct) [PMID 35914814]; SPOCK2 (IntAct) [PMID 35914814]; SPRED1 (IntAct) [PMID 35914814]; SPRY2 (IntAct) [PMID 35914814]; SPTBN1 (IntAct) [PMID 35914814]; STAMBP (IntAct) [PMID 35914814]; SULF1 (IntAct) [PMID 35914814]; SYNE1 (IntAct) [PMID 35914814]; TARS1 (IntAct) [PMID 35914814]; TNKS2 (IntAct) [PMID 35914814]; TPP1 (IntAct) [PMID 35914814]; TRIM5 (IntAct) [PMID 35914814].
DSCR9 interacts with TRIO (IntAct) [PMID 35914814]; TRIOBP (IntAct) [PMID 35914814]; TRIP12 (IntAct) [PMID 35914814]; TSG101 (IntAct) [PMID 35914814]; TTYH1 (IntAct) [PMID 35914814]; USP33 (IntAct) [PMID 35914814]; USP47 (IntAct) [PMID 35914814]; USP8 (IntAct) [PMID 35914814]; VARS1 (IntAct) [PMID 35914814]; VPS54 (IntAct) [PMID 35914814]; VPS9D1 (IntAct) [PMID 35914814]; WDR13 (IntAct) [PMID 35914814]; WDR26 (IntAct) [PMID 35914814]; WDR47 (IntAct) [PMID 35914814]; WRAP53 (IntAct) [PMID 35914814]; XAB2 (IntAct) [PMID 35914814]; XRN2 (IntAct) [PMID 35914814]; ZNF528 (IntAct) [PMID 35914814]; ZNFX1 (IntAct) [PMID 35914814]; ZRSR2 (IntAct) [PMID 35914814].